advanced sleep phase syndrome
Homo sapiens, GenCC gene-disease validity submissions

Identifier: MONDO:0015609

Genes (4):
- PER2 (period circadian regulator 2): supportive (autosomal dominant, Orphanet) PMID:11232563
- CSNK1D (casein kinase 1 delta): supportive (autosomal dominant, Orphanet) PMID:15800623
- CACNA1D (calcium voltage-gated channel subunit alpha1 D): supportive (autosomal dominant, Orphanet) PMID:40460120
- PER3 (period circadian regulator 3): supportive (autosomal dominant, Orphanet) PMID:26903630
